Organism: Homo sapiens
Source: DGIdb

Targets (4):
- MAPT (microtubule associated protein tau): DTC
- APBA1 (amyloid beta precursor protein binding family A member 1): DTC
- KDM4E (lysine demethylase 4E): DTC
- CACNA1B (calcium voltage-gated channel subunit alpha1 B): DTC

Compound: NSC-50654
